# PHB1 (prohibitin 1)

Organism: Homo sapiens
Source: TransmiR v3, ChIP-seq

Level 1: binding at a predicted promoter (1):
- hsa-mir-12136

Level 2: binding at a promoter supported by high-throughput data (1):
- hsa-mir-612
